GOBP_NEGATIVE_REGULATION_OF_CELL_KILLING
Homo sapiens, MSigDB 2026.2.Hs, GO biological process

negative regulation of cell killing

Exact source: GO:0031342

Members (34):
HLA-E HAVCR2 HLA-G CR1 IL13 FCGR2B TGFB1 GRB2 HLA-B PVR SERPINB4 LGALS9 CLU PTPRC KIR2DL4 CRK TIGIT KLRD1 IL4 CLEC12B NCKAP1L CX3CR1 NECTIN2 LILRB1 CD59
CEACAM1 ARRB2 SERPINB9 HLA-F HLA-A NECTIN4 KLRC1 MICA INPP5D
